# Monocyte, Aorta

Organism: Mus musculus
Source: CellMarker 2.0
Tissue: Aorta
Condition: normal

Marker genes (11):
- C1qb (complement component 1, q subcomponent, beta polypeptide): experiment (PMID 34548614)
- Ccr2 (C-C motif chemokine receptor 2): experiment (PMID 31988506); single-cell sequencing (PMID 29545365)
- Cd209a (CD209a antigen): experiment (PMID 34862465)
- Cd68 (CD68 antigen): experiment (PMID 34548614)
- Csf1r (colony stimulating factor 1 receptor): single-cell sequencing (PMID 29545365)
- Gm2a (GM2 ganglioside activator protein): experiment (PMID 34862465)
- Itgam (integrin alpha M): experiment (PMID 31988506)
- Lgals3 (lectin, galactose binding, soluble 3): experiment (PMID 34862465)
- Ly6c1 (lymphocyte antigen 6 family member C1): review (PMID 34029141)
- Ly6c2 (lymphocyte antigen 6 family memberC2): experiment (PMID 31988506); single-cell sequencing (PMID 29545365)
- Lyz2 (lysozyme 2): experiment (PMID 34548614)

Cell Ontology: CL:0000576
Papers: Single-Cell RNA-Seq Reveals the Transcriptional Landscape and Heterogeneity of Aortic Macrophages in Murine Atherosclerosis. Circulation research 2018 (PMID 29545365) | Pro-efferocytic nanoparticles are specifically taken up by lesional macrophages and prevent atherosclerosis. Nature nanotechnology 2020 (PMID 31988506) | Fate and State of Vascular Smooth Muscle Cells in Atherosclerosis. Circulation 2021 (PMID 34029141) | Single-cell transcriptome analysis reveals cellular heterogeneity in the ascending aortas of normal and high-fat diet-fed mice. Experimental & molecular medicine 2021 (PMID 34548614) | Single-cell analysis of salt-induced hypertensive mouse aortae reveals cellular heterogeneity and state changes. Experimental & molecular medicine 2021 (PMID 34862465)
